# Fraxe Syndrome

Organism: Homo sapiens
Source: Harmonizome dataset DisGeNET Gene-Disease Associations
Set type: disease
Association: gene-disease associations curated from genetic association studies
Measurement: genetic association by data aggregation from genome-wide association and other genetic association studies

Genes (9):
STON1, FMR1, SERPINA1, APP, GTF2A1L, BLTP1, AFF2, AFM, STON1-GTF2A1L

Link: https://www.disgenet.org/browser/0/1/0/C0751157
